Fowlpox
Homo sapiens, DisGeNET, all sources

UMLS: C0016629
Class: Disease or Syndrome

Score below 0.1, mostly text-mined (24):
CEACAM5 CD58 ICAM1 KLK3 CSF2 BCL2 CEACAM3 CEACAM7 IFNG PSG2 PMEL ERVW-1 ERVK-20 ERVK-18 ERVK-32 CTAG1B HLA-C IL2 ITIH4 CIITA MUC1 LINC00328 GOLPH3 CTAG1A
